Mono-macrophage, Skin
Homo sapiens, CellMarker 2.0

Papers: Single-cell transcriptome analysis reveals the dynamics of human immune cells during early fetal skin development. Cell reports 2021 (PMID 34380039)
Tissue: Skin
Condition: normal

Marker genes (3):
- C1QA (complement C1q A chain): experiment (PMID 34380039)
- FCGR3A (Fc gamma receptor IIIa): experiment (PMID 34380039)
- CSF1R (colony stimulating factor 1 receptor): experiment (PMID 34380039)
